Kyphoscoliotic Ehlers-Danlos syndrome due to FKBP22 deficiency
Homo sapiens, Orphanet rare diseases and associated genes

A rare subtype of kyphoscoliotic Ehlers-Danlos syndrome characterized by congenital muscle hypotonia, congenital or early-onset kyphoscoliosis (progressive or non-progressive), and generalized joint hypermobility with dislocations/subluxations (in particular of the shoulders, hips, and knees). Additional common features are skin hyperextensibility, easy bruising of the skin, rupture/aneurysm of a medium-sized artery, osteopenia/osteoporosis, blue sclerae, umbilical or inguinal hernia, chest deformity, marfanoid habitus, talipes equinovarus, and refractive errors. Subtype-specific manifestations include congenital hearing impairment (sensorineural, conductive, or mixed), follicular hyperkeratosis, muscle atrophy, and bladder diverticula. Molecular testing is obligatory to confirm the diagnosis.

Identifier: ORPHA:300179
Parent terms: is a Kyphoscoliotic Ehlers-Danlos syndrome

Associated genes (1):
- FKBP14 (FKBP prolyl isomerase 14): disease-causing germline mutation(s), PMID:22265013
